Organism: Mus musculus
Source: miEAA, GO Annotations indirect mature

microRNAs (28):
- mmu-miR-31-5p
- mmu-miR-129-5p
- mmu-miR-182-5p
- mmu-miR-466m-3p
- mmu-miR-28b
- mmu-miR-466o-3p
- mmu-miR-466p-3p
- mmu-miR-466b-3p
- mmu-miR-5130
- mmu-miR-466c-3p
- mmu-miR-1897-5p
- mmu-miR-5101
- mmu-miR-425-5p
- mmu-miR-466f-3p
- mmu-let-7e-5p
- mmu-miR-150-5p
- mmu-miR-3097-5p
- mmu-miR-223-3p
- mmu-miR-489-3p
- mmu-miR-1b-5p
- mmu-miR-30e-5p
- mmu-miR-155-5p
- mmu-miR-203-3p
- mmu-miR-3057-5p
- mmu-miR-27a-3p
- mmu-miR-362-5p
- mmu-miR-28c
- mmu-miR-124-3p

microRNA set: microglia differentiation (GO:0014004)
